Disease: Fetal Resorption
Species: Homo sapiens
Database: Rat Genome Database disease ontology annotations
Description: The disintegration and assimilation of the dead FETUS in the UTERUS at any stage after the completion of organogenesis which, in humans, is after the 9th week of GESTATION. It does not include embryo resorption (see EMBRYO LOSS).
Identifier: DOID:9003002
Synonyms: Fetal Resorptions
Parent terms: is a Fetal Death
Evidence codes: EXP inferred from experiment; ISO sequence orthology

Genes annotated directly (3):
- CGB3 (chorionic gonadotropin subunit beta 3): EXP from CTD PMID:3816235
- PRL (prolactin): EXP from CTD PMID:3816235
- APOH (apolipoprotein H): ISO PMID:24642748
